Organism: Sus scrofa
Source: Gene Ontology annotations
Aspect: biological process
Evidence codes: ISS sequence or structural similarity

Genes annotated directly (1):
- SOX9 (SRY-box transcription factor 9): involved in, ISS

GO term: regulation of cell proliferation involved in tissue homeostasis
Any process that modulates the frequency, rate or extent of cell proliferation resulting in the maintenance of a steady-state number of cells within a tissue.
Identifier: GO:0060784
Parent terms: is a regulation of cell population proliferation; part of homeostasis of number of cells within a tissue
